Organism: Sus scrofa
Source: Gene Ontology annotations
Aspect: molecular function
Evidence codes: IBA biological aspect of ancestor; IEA electronic annotation

Genes annotated directly (6):
- GXYLT1 (glucoside xylosyltransferase 1): enables, IBA; IEA
- GXYLT2 (glucoside xylosyltransferase 2): enables, IBA; IEA
- POGLUT1 (protein O-glucosyltransferase 1): enables, IBA; IEA
- POGLUT2 (protein O-glucosyltransferase 2): enables, IEA
- POGLUT3 (protein O-glucosyltransferase 3): enables, IEA
- XXYLT1 (xyloside xylosyltransferase 1): enables, IEA

Further genes annotated to more specific terms (3):
- XYLT1 (xylosyltransferase 1)
- XYLT2 (xylosyltransferase 2)
- RXYLT1 (ribitol xylosyltransferase 1)

GO term: UDP-xylosyltransferase activity
Catalysis of the transfer of a xylosyl group from UDP-xylose to an acceptor molecule.
Identifier: GO:0035252
Parent terms: is a UDP-glycosyltransferase activity; is a xylosyltransferase activity
Child terms with annotated genes: protein xylosyltransferase activity (2); ribitol beta-1,4-xylosyltransferase activity (1); xylosyl alpha-1,3-xylosyltransferase activity (1); UDP-D-xylose:beta-D-glucoside alpha-1,3-D-xylosyltransferase activity (2)
